Organism: Mus musculus
Source: Gene Ontology annotations
Aspect: biological process
Evidence codes: IDA direct assay; IEA electronic annotation; IMP mutant phenotype; ISO sequence orthology; ISS sequence or structural similarity

Genes annotated directly (4):
- 5430402P08Rik (RIKEN cDNA 5430402P08 gene): involved in, IDA (part of muscle cell differentiation) PMID:36200826
- Elane (elastase, neutrophil expressed): involved in, ISS; IEA; ISO
- Padi4 (peptidyl arginine deiminase, type IV): involved in, IDA PMID:32170015; IEA; ISO
- Rlf (rearranged L-myc fusion sequence): acts upstream of or within, IMP (occurs in liver) PMID:25857663

Further genes annotated to more specific terms (7):
Eri3, Eri2, Phf8, Kmt2a, Dnmt3l, Eri1, Phf2

GO term: negative regulation of heterochromatin formation
Any process that stops, prevents, or reduces the frequency, rate or extent of heterochromatin formation.
Identifier: GO:0031452
Synonyms: chromatin decompaction; chromatin decondensation; down regulation of heterochromatin formation; down-regulation of heterochromatin formation; downregulation of heterochromatin formation; negative regulation of heterochromatin assembly
Parent terms: is a positive regulation of gene expression; is a regulation of heterochromatin formation; is a negative regulation of heterochromatin organization
Regulates: negatively regulates heterochromatin formation
Child terms with annotated genes: negative regulation of regulatory ncRNA-mediated heterochromatin formation (3); negative regulation of rDNA heterochromatin formation (2); negative regulation of DNA methylation-dependent heterochromatin formation (2)
